# positive regulation of protein catabolic process

Organism: Candida albicans SC5314
Source: Gene Ontology annotations
Aspect: biological process
Evidence codes: IGI genetic interaction; IMP mutant phenotype

Any process that activates or increases the frequency, rate or extent of the chemical reactions and pathways resulting in the breakdown of a protein by the destruction of the native, active configuration, with or without the hydrolysis of peptide bonds.

Genes annotated directly (2):
- STP1 (Stp1p): acts upstream of or within, IMP PMID:32094252; IGI with CGD:CAL0006359 PMID:16227594
- STP2 (Stp2p): acts upstream of or within, IMP PMID:32094252

Further genes annotated to more specific terms (7):
CAALFM_C304870WA CDC20 CDC28 CDH1 OFD1 TOR1 TRY3

Identifier: GO:0045732
Synonyms: positive regulation of cellular protein breakdown; positive regulation of cellular protein catabolic process; positive regulation of cellular protein catabolism; positive regulation of cellular protein degradation; positive regulation of protein breakdown; positive regulation of protein catabolism
Parent terms: is a positive regulation of catabolic process; is a regulation of protein catabolic process; is a positive regulation of protein metabolic process
Regulates: positively regulates protein catabolic process
Child terms with annotated genes: positive regulation of proteasomal protein catabolic process (6); positive regulation of protein catabolic process in the vacuole (1); positive regulation of ubiquitin-dependent protein catabolic process (6)
